Organism: Homo sapiens
Source: UniBind robust binding sites (part 7 of 12)
Method: ChIP-seq peaks with a well-placed motif match, within 1000 bases of a transcription start site; from most of the collection's experiments

Genes with a site, most supported first, continued:
LINC02788, HFM1, RN7SL692P, F3, ENSG00000288736, TLCD4-RWDD3, AC092802.2, LINC01776, RTCA, ENSG00000224616, OLFM3, ENSG00000289612, AKNAD1, GPR61, GNAI3, ENSG00000290117, ENSG00000228703, AL450468.2, KCND3, AL390242.1, ENSG00000236480, ENSG00000274642, RNVU1-19, AC253572.2, SRGAP2C,
RUMY2, EMBP1, AL592494.2, ENSG00000290735, RNVU1-15, ENSG00000233586, AC246785.3, RNVU1-2A, NUDT17, ENSG00000233396, ENSG00000230832, PRKAB2, LINC00624, ACP6, PDE4DIP, NBPF9, ENSG00000286185, NOTCH2NLC, ENSG00000206828, LINC00869, H2BC20P, SF3B4, ENSG00000285554, TARS2, ARNT,
FLG-AS1, ENSG00000197364, SLC27A3, ENSG00000231827, CRTC2, MIR6737, ENSG00000285779, RAB13, ENSG00000285641, TPM3, KCNN3, MIR4258, GBA1LP, FDPS, IQGAP3, AL590666.4, AL590666.1, AIM2, CFAP45, MIR4259, ENSG00000287040, IGSF8, TSTD1, ENSG00000270149, KLHDC9,
DEDD, LOC124900457, TOMM40L, FCRLA, FCRLB, RGS4, LMX1A, Z99943.1, ENSG00000250762, F5, SCYL3, RN7SL269P, ENSG00000224896, VAMP4, DNM3, ANKRD45, ENSG00000285777, RC3H1, RC3H1-DT, LINC01657, ENSG00000273062, ENSG00000229407, TOR1AIP2, KIAA1614, KIAA1614-AS1,
ZNF648, ENSG00000228918, NIBAN1, PLA2G4A, AL136987.1, RGS2-AS1, LOC105371672, KIF14, GPR25, PKP1, LAD1, AC119427.1, PHLDA3, SHISA4, LMOD1, ENSG00000232296, GPR37L1, PPP1R12B, MYOG, ENSG00000288925, ATP2B4, LINC00303, AL592146.1, NFASC, AC096675.1,
RBBP5, LEMD1, IKBKE, EIF2D, MAPKAPK2, CD46, CD34, LAMB3, ENSG00000236136, RNU5A-8P, SNX25P1, NSL1, RPS6KC1, ENSG00000283518, C1orf115, AL513314.2, LOC105372984, FBXO28, ENSG00000236773, LEFTY2, ITPKB, MIR5008, IBA57-DT, LOC124904535, LOC101927401,
ENSG00000215811, ACTA1, AGT, LOC124904546, TRIM67-AS1, AL353052.2, PCNX2, ENSG00000251508, LOC124904553, LINC01354, ENSG00000288760, ENSG00000228044, AL139161.1, EDARADD, LGALS8, LGALS8-AS1, AL359921.2, RPL36P6, AL590483.4, CATSPERE, ZNF669, ENSG00000286747, ENSG00000290683, AL390860.1, LOC102724446,
ENSG00000229703, DIP2C-AS2, LINC00200, ADARB2, AL392083.1, ADARB2-AS1, AL513303.1, LOC105376387, TAF3, ENSG00000227175, MEIG1, ST8SIA6, MALRD1-AS1, LINC02643, SPAG6, MSRB2, ENSG00000286924, PTF1A, C10orf67, C10orf67-AS1, GPR158, APBB1IP, LRRC37A6P, ENSG00000290843, PTCHD3,
RNU6-1067P, MIR7162, MAP3K8, ENSG00000235113, ENSG00000234811, AL392046.1, ENSG00000259869, LINC02623, RASGEF1A, LINC02633, RNU6ATAC11P, CXCL12, DEPP1, LOC105378289, ENSG00000231187, BMS1P1, ENSG00000279822, CHAT, SLC18A3, ZWINT, LOC124902546, CDK1, CABCOCO1, ENSG00000289834, MYPN,
NPFFR1, UNC5B-AS1, CDH23, MIR7152, SPOCK2, DDIT4, DDIT4-AS1, CFAP70, AC073389.1, ZNF503-AS1, LRMDA, AC010997.2, LINC00856, AL512662.2, ENSG00000235924, ANXA11, NRG3, AL096706.1, MMRN2, SNCG, RNLS, ENSG00000289952, PAWRP1, TLL2, LOC112268065,
GOLGA7B, GOLGA7B-DT, LOXL4, GOT1, GOT1-DT, HIF1AN, TLX1, TLX1NB, LBX1-AS1, POLL, OGA, KCNIP2-AS1, SUFU, CFAP43, ENSG00000288938, HABP2, EMX2, WDR11, WDR11-DT, ENSG00000227307, LINC02641, EEF1AKMT2, ENSG00000258539, MMP21, INSYN2A,
AL157832.1, GLRX3, FP565171.1, PPP2R2D, DPYSL4, AL451069.2, LINC02870, CFAP46, ENSG00000256925, MIR202HG, MIR202, AL360181.1, SCGB1C1, IFITM2, ENSG00000288681, IFITM3, SIGIRR, LOC124906938, LRRC56, RASSF7, LMNTD2, IRF7, AP006621.4, CEND1, MUC5B,
KRTAP5-AS1, LSP1, AC051649.1, MRPL23, IGF2-AS, TH, CDKN1C, MRGPRE, LOC101927708, ENSG00000284639, LOC124902623, TRIM3, DCHS1, SNORA3A, NRIP3, NRIP3-DT, KRT8P41, IRAG1, MIR8070, ENSG00000255400, ENSG00000254680, PARVA, ENSG00000254791, COPB1, INSC,
ABCC8, ENSG00000287898, OTOG, AC103974.2, ZDHHC13, HTATIP2, ENSG00000171714, LIN7C, BDNF-AS, KCNA4, ENSG00000281880, PRRG4, ENSG00000284969, FBXO3, LINC02722, LMO2, HNRNPKP3, MIR129-2, ACCSL, LINC02704, AC018716.2, CHST1, MAPK8IP1, ENSG00000289990, CREB3L1,
F2, GLYATL1, MIR1908, EEF1DP8, SNORA57, CSKMT, ENSG00000255432, C11orf98, POLR2G, OTUB1, AP000721.2, DNAJC4, KCNK4, KCNK4-CATSPERZ, CATSPERZ, RASGRP2, PYGM, MEN1, ATG2A, NAALADL1, DPF2, MIR612, ENSG00000275948, ENSG00000290061, EHBP1L1,
ENSG00000289339, CST6, CNIH2, ENSG00000245156, MRPL11, BBS1, C11orf86, AP001885.3, PTPRCAP, GPR152, CABP4, ACY3, AP002807.1, CPT1A, SMIM38, LOC338694, FGF4, AP007216.2, ENSG00000279459, ENSG00000238048, ENSG00000256007, AP000763.4, AP001972.4, TPBGL, KCTD21,
CCDC90B, ENSG00000255234, RAB38, NAALAD2, DEUP1, GPR83, RDX, ARHGAP20, ZW10, ZBTB16, AP003174.1, AP000997.3, SIDT2, BACE1, SCN4B, ARCN1, AP004609.1, UPK2, TRIM29, MIR100HG, LOC124902828, NRGN, ESAM-AS1, AP001893.3, ENSG00000257271,
TP53AIP1, ENSG00000289223, ENSG00000256263, KDM5A, NINJ2-AS1, WNT5B, ENSG00000256721, AC125807.2, AC005865.2, PRMT8, THCAT155, DYRK4, KCNA1, AC005906.2, AC006063.4, NTF3, LPAR5, ACRBP, PTPN6, RPS20P29, NECAP1, ENSG00000279865, LINC00612, A2M-AS1, LINC02470,
LINC02366, IQSEC3P2, GPRC5D-AS1, HEBP1, AC023790.2, PLBD1, PLBD1-AS1, PDE3A, KRAS, PTHLH, ENSG00000257599, ENSG00000256984, ENSG00000256176, SYT10, RNA5SP359, AC006197.2, ASB8, DHH-AS1, DHH, DNAJC22, AQP5, FIGNL2-DT, ANKRD33, KRT80, AC121757.1,
ENSG00000257808, SP7, AC076968.1, HOXC12, SCAT2, ITGA5, PDE1B, AC027287.2, OR10AE3P, RDH5, PMEL, SUOX, IKZF4, RBMS2, LRP1-AS, TSPAN31, LOC100996696, AC087883.2, AVPR1A, ENSG00000279444, LLPH, LLPH-DT, IRAK3, ENSG00000225422, CPM,
AC092881.2, ENSG00000258168, PTPRR, ATXN7L3B, PHLDA1-AS1, ENSG00000257839, BBS10, AC010201.3, GALNT4, ENSG00000270344, PLXNC1-AS1, USP44, PGAM1P5, RNU4-41P, SLC25A3, ENSG00000257489, GOLGA2P5, SCYL2, DEPDC4, ENSG00000258288, WASHC3, LINC00485, AC025265.3, TCP11L2, RIC8B,
ENSG00000257545, WSCD2, FICD, LINC01498, SELPLG, AC087893.2, ACACB, FOXN4, TRPV4, ENSG00000279925, MYL2, VHRT, DTX1, CFAP73, MIR4472-2, AC125603.3, ENSG00000290033, MSI1, ENSG00000239881, LOC124903037, MIR7107, HPD, MIR4304, SNRNP35, ENSG00000247373,
TCTN2, LINC00939, LINC02826, LINC02372, LOC105370061, AC079949.1, AC079949.2, AC079949.5, AC061709.2, ENSG00000265061, GLT1D1, LINC02418, ENSG00000256906, ENSG00000279905, AC073862.1, ENSG00000279128, ENSG00000230294, AC140118.1, ENSG00000280319, ENSG00000256209, ENSG00000279455, AC117500.3, ENSG00000279023, MIR6763, TPTE2-AS1,
MPHOSPH8, AL355001.2, ENSG00000289235, GJA3, ENSG00000215571, LOC124903134, LOC124903135, C1QTNF9, GPR12, CDX2, FLT3, FLT1, ENSG00000279393, SLC46A3, UBL3, AL353648.1, ENSG00000234535, CCNA1, ENSG00000215483, MRPS31, KBTBD7, AL512506.1, GTF2F2, ERICH6B, RUBCNL,
CDADC1, ENSG00000288743, SPRYD7, ENSG00000186047, GUCY1B2, MRPS31P5, ENSG00000250299, CNMD, ENSG00000288765, KLHL1, ATXN8OS, DACH1, AC000403.1, LOC124903185, AL445255.1, MIR4500HG, MIR17, ENSG00000289204, CLDN10, HS6ST3, ENSG00000275919, ENSG00000285448, ZIC5, NALCN, ITGBL1,
AL359436.1, ENSG00000229792, LINC00567, ENSG00000290808, ARHGEF7-AS2, F10, ENSG00000259130, AL161668.4, ARHGEF40, RBM23, ENSG00000237054, HAUS4, MIR4707, PSMB5, RNF212B, HOMEZ, DHRS4L2, FITM1, CHMP4A, ENSG00000254692, ADCY4, NYNRIN, KHNYN, PRKD1, ENSG00000287142,
AL133163.2, AL133304.2, LINC00609, MBIP, AL132857.1, NKX2-1, ENSG00000257520, TRAPPC6B, ENSG00000258636, ENSG00000289436, ENSG00000258568, SOS2, ABHD12B, AL358334.3, ENSG00000258503, ENSG00000258989, SYT16, KCNH5, ENSG00000258411, ENSG00000288779, MIR625, PLEK2, PLEKHH1, ENSG00000259033, ADAM21,
SYNJ2BP, SYNJ2BP-COX16, ENSG00000274397, MAP3K9, MAP3K9-DT, AL392024.1, DPF3, ZFYVE1, PSEN1, ACOT4, ENSG00000288797, VSX2, FOS, JDP2, TTLL5, ERG28, IFT43, AC007686.4, ENSG00000289347, NGB, ISM2, SNW1, SLIRP-OT1, KCNK13, AL096869.3,
LINC02833, UBR7, GON7, ENSG00000279593, AL132642.1, PPP4R4, SERPINA1, AL049839.3, BDKRB1, HHIPL1, DEGS2, SLC25A47, ENSG00000275134, LINC02314, DIO3, ENSG00000258404, LINC00239, AL137779.1, RNU6-244P, MIR4309, LINC02323, ENSG00000289862, TNFAIP2, ENSG00000259717, ENSG00000289917,
PPP1R13B, PPP1R13B-DT, AL132712.1, MIR203A, MIR203B, AL512357.2, ADSS1, CEP170B, ENSG00000230157, IGHD4-23, IGHD3-22, ENSG00000254279, IGHV3-15, IGHV3-22, IGHVIII-26-1, IGHV4-34, IGHV4-59, IGHV3-72, NIPA1, MKRN3, AC090983.1, SNRPN, ENSG00000214265, SNURF, ENSG00000224078,
SNORD115-14, SNORD115-23, SNORD115-31, SNORD115-36, ATP10A, LINC02248, GABRG3, ENSG00000260159, TRPM1, LINC02352, SCG5, AC123768.5, RYR3, RYR3-DT, TUBAP11, ENSG00000259592, TSLIG3B, SRP14, SRP14-DT, ENSG00000259239, AC020658.5, PLCB2, RPLP0P10, KNSTRN, AC013356.3,
RMDN3, SPINT1, SPINT1-AS1, ENSG00000251161, ZNF106, CDAN1, SERINC4, GOLM2, ENSG00000289277, GLDN, ENSG00000259296, LEO1, BCL2L10, MIR1266, LOC101928499, TCF12-DT, CCNB2, MIR2116, FAM81A, TLN2-AS2, AC087612.1, RAB8B, DAPK2, PCLAF, ENSG00000259316,
ZNF609, AC069368.2, RASL12, SNORA24B, IGDCC4, DPP8, AC093334.1, AC009434.1, GRAMD2A, BBS4, HIGD2B, MIR4513, CPLX3, ENSG00000260483, ENSG00000260357, ENSG00000291229, NEIL1, CSPG4, ISL2, ENSG00000290664, ENSG00000290667, AC090260.1, CRABP1, ENSG00000279694, IREB2,
ENSG00000273512, ADAMTS7, RASGRF1, ENSG00000259642, AC015871.4, CEMIP, ENSG00000277782, IL16, ENSG00000259692, ENSG00000278013, RAMAC, AC103876.1, BNC1, ENSG00000259404, ENSG00000259609, ENSG00000291062, ENSG00000291159, ALPK3, KIF7, RN7SL346P, ZNF774, LINC01585, SV2B, AC127520.1, ENSG00000258527,
AC009432.1, ENSG00000251209, LUNAR1, SPATA41, AC015712.1, GCAWKR, ENSG00000259755, AC019254.1, RNU6-807P, WASH3P, HBZP1, HBM, HBQ1, MIR5587, WFIKKN1, RHBDL1, MSLNL, ENSG00000259910, AL031705.1, ENSG00000278987, SNORA10, NOXO1, MIR6511B1, DNASE1L2, AC106820.3,
MIR6768, PRSS27, PRSS33, PRSS30P, CLDN9, MMP25, ZNF200, GLIS2-AS1, C16orf96, SMIM22, SEC14L5, TVP23A, SOCS1, LOC105371083, APOLTP, MPV17L, ENSG00000261130, AC026401.2, THUMPD1, CRYM, ENSG00000283421, AC005632.6, METTL9, ENSG00000280400, COG7,
LOC124903667, SLC5A11, ENSG00000260714, LCMT1-AS2, AQP8, HS3ST4, GSG1L, AC138904.3, ENSG00000271623, ENSG00000291188, ENSG00000260413, QPRT, ENSG00000281348, MVP, ZNF689, ENSG00000289491, ZNF629, HSD3B7, STX1B, AC135050.3, PRSS53, TRIM72, COX6A2, AC026471.5, ENSG00000261800,
ENSG00000269622, ENSG00000261239, SHCBP1, MYLK3, AC023813.3, ADCY7, NOD2, LINC02128, AC018553.2, IRX3, AC007491.1, ENSG00000289307, IRX6, LPCAT2, ENSG00000278928, BBS2, MT3, ENSG00000205361, ENSG00000291095, CETP, CIAPIN1, COQ9, AC018552.3, LOC388282, BEAN1,
CMTM2, CA7, PHAF1, ENSG00000280163, FBXL9P, TMEM208, LRRC36, KCTD19, ENKD1, C16orf86, PSMB10, SLC12A4, DPEP3, DPEP2, ENSG00000260537, HYDIN, ENSG00000261348, CHST4, TAT-AS1, AP1G1, ATXN1L, ZFHX3-AS1, ENSG00000240338, LOC100506281, ADAMTS18,
AC025284.1, CMC2, CENPN, ENSG00000286221, ATMIN, ENSG00000260213, BCO1, CDH13, CRISPLD2, AC025280.2, AC092275.1, AC092377.1, RN7SL381P, AC018695.9, AC092723.5, FENDRR, ENSG00000260944, ENSG00000260795, AC136285.3, JPH3, LOC101927793, CBFA2T3, RNU6-430P, CPNE7, DPEP1,
RPH3AL, ENSG00000262294, AC087392.5, ENSG00000262810, AC090617.2, ENSG00000263345, AC006435.1, ENSG00000272911, OR3A2, SPATA22, ATP2A3, AC087292.1, UBE2G1, AC118754.2, VMO1, RN7SL784P, WSCD1, RNASEK-C17orf49, SLC16A11, CLDN7, FGF11, TNFSF12, TNFSF12-TNFSF13, TNFSF13, AC016876.3,
EFNB3, TMEM88, ALOX15B, SLC25A35, AC135178.4, KRABD2, RNF222, CCDC42, MFSD6L, USP43, AC118755.2, RCVRN, GAS7, AC015908.4, DNAH9, TRPV2, ENSG00000225442, MIEF2, EVPLL, ENSG00000154874, ENSG00000291090, FOXO3B, ZNF286B, TVP23B, ENSG00000263934,
MIR1180, ENSG00000262681, ENSG00000230607, AC004702.1, CCDC144CP, ENSG00000264245, ENSG00000266050, LOC105371597, ENSG00000264970, AC129926.2, KSR1, SLC13A2, FOXN1, SEZ6, ABHD15, ENSG00000264164, ENSG00000266718, AC079336.4, ENSG00000279781, AC079336.1, ASIC2, ENSG00000263435, ENSG00000267321, MMP28, LHX1,
LHX1-DT, AC243571.2, DDX52, NPEPPSP1, MIR6779, AC006441.3, RDM1P5, PPP1R1B, GRB7, LRRC3C, AC090844.2, GSDMA, ENSG00000265799, CDC6, ENSG00000278918, CCR7, SMARCE1, AC073508.3, KRT32, RNU2-32P, ENSG00000289252, GAST, HAP1, NKIRAS2, ZNF385C,
DHX58, CAVIN1, HSD17B1P1, HSD17B1, COASY, ENSG00000280183, WNK4, BECN1, MIR6781, IFI35, LINC00910, ENSG00000288909, WHSC1L2P, MPP2, PPY, ASB16, TMUB2, ASB16-AS1, RNU6-453P, MIR6783, HEXIM2-AS2, FMNL1, ENSG00000267121, CRHR1, ENSG00000264589,
MAPT-IT1, ARL17B, ARL17A, AC040934.1, NPEPPS, TBX21, MRPL10, SP6, ENSG00000263798, AC018521.4, HOXB-AS1, HOXB2, LINC03057, ENSG00000244649, RNU6-826P, AC006487.2, AC027801.3, PPP1R9B, TMEM92-AS1, ENSG00000253102, LOC105371824, ABCC3, ENSG00000278963, ENSG00000290053, TMEM100,
RNF126P1, MRPS23, VEZF1, ENSG00000280233, ENSG00000285897, AC025521.1, PPM1E, SKA2, PRR11, HEATR6, ENSG00000267416, CA4, ENSG00000289926, TBX4, ENSG00000279713, DCAF7, ENSG00000288894, TACO1, ENSG00000270587, CSH2, CD79B, ENSG00000285947, ERN1, AC007448.3, LOC101928045,
ENSG00000237854, LOC124904048, ENSG00000291214, AC005332.5, ENSG00000267471, AC032019.1, KIF19, SLC16A5, ITGB4, AC087289.1, ENSG00000267426, ST6GALNAC2, LOC105371899, ENSG00000280122, LOC112268198, LINC01987, LINC01973, IL40, TMEM235, LINC01993, PGS1, ENSG00000267432, ENSG00000289922, AC021534.1, LINC01978,
LOC124904072, ENSG00000289689, LOC400627, AC127496.5, LMTK1, PVALEF, ENSG00000185168, ENSG00000278200, ENSG00000289140, AC139149.1, FSCN2, PDE6G, ENSG00000278876, ENSG00000263585, ENSG00000266575, AP000894.3, MYL12B, MYL12-AS1, ENSG00000225212, ENSG00000267165, ADGRA3P1, CYP4F35P, CABYR, CHST9, DSC3,
DSG2, CCDC178, AC011815.2, LOC105372068, PSTPIP2, LOXHD1, ENSG00000286583, CFAP53, SKA1, ATP8B1, ALPK2, CCBE1, AC010776.3, SERPINB8, LOC105372165, AC026585.1, AC090398.2, AC015819.1, TSHZ1, ENSG00000266844, AC044873.1, ENSG00000279637, PARD6G-AS1, AC139100.2, SPMAP2,
MIR3187, PLPPR3, AZU1, PRTN3, R3HDM4, AC005391.1, ENSG00000279488, AC005256.1, ONECUT3, ENSG00000267125, MIR1227, SLC39A3, ENSG00000267001, AC005944.1, RPL35P10, TEKTIP1, ENSG00000267436, TBXA2R, AC004637.1, ZFR2, ATCAY, DAPK3, EBI3, SHD, STAP2,
AC007292.2, AC011498.3, PLIN4, PLIN5, MIR7-3HG, TINCR, TNFSF9, SH2D3A, XAB2, PET100, ENSG00000268400, RETN, ENSG00000269153, LRRC8E, TGFBR3L, RAB11B, MIR4999, ZNF699, ZNF560, AC008567.2, LOC124900430, C3P1, ICAM4, MIR1238, EPOR,
ELAVL3, ENSG00000289985, ZNF700, ENSG00000267179, ENSG00000213297, ZNF625, LOC100289333, ZNF443, ENSG00000268870, ENSG00000196826, ZNF564, ZNF791, ZNF490, MAN2B1, HOOK2, RTBDN, ENSG00000267582, SLC1A6, ENSG00000268564, AC004257.1, EPHX3, FAM32A, ENSG00000279748, F2RL3, ANKLE1,
CCDC194, B3GNT3, AC005759.1, TMEM59L, NCAN, TM6SF2, ENSG00000267629, YJEFN3, ZNF506, ENSG00000267581, ZNF90, ZNF85, ZNF430, ZNF714, ZNF493, LINC00664, AC123912.4, ENSG00000269025, ZNF681, VSTM2B-DT, ENSG00000267662, TDRD12, AC008736.2, ENSG00000267245, SLC7A9,
FAAP24, ENSG00000269811, ENSG00000279971, ZNF599, ZNF30, ENSG00000270876, LOC124904701, HAUS5, HAUS5-DT, ZBTB32, HSPB6, KIRREL2, CLIP3, COX7A1, ZFP14, ZNF790-AS1, ZNF790, ZNF585B, PPP1R14A, C19orf33, GGN, SPRED3, CAPN12, AC008982.2, CCER2,
AC010605.1, ACP7, NCCRP1, SELENOV, PRX, RAB4B, ENSG00000171570, ENSG00000237118, PCAT19, ENSG00000230558, ZNF45, ZNF155, ZNF223, ZNF235, CBLC, APOC1, CLPTM1, MARK4, ENSG00000242675, GPR4, DMPK, NOVA2, IGFL4, HIF3A, ENSG00000278797,
ENSG00000269014, INAFM1, SLC8A2, ZNF541, AC010519.1, ENSG00000278999, TPRX2, KDELR1, PLEKHA4, TULP2, NUCB1, AC026803.2, CGB2, ENSG00000267685, CGB7, ENSG00000283251, KCNA7, TRPM4, TEAD2, KASH5, LOC101928295, ZNF473CR, ZNF473-AS1, SPIB, GARIN5A,
EMC10, ASPDH, LRRC4B, LOC105372441, KLK10, KLK13, KLK14, ZNF175, ENSG00000289967, SPACA6, HAS1, ZNF836, ENSG00000267827, AC010320.1, ZNF880, ZNF528, ZNF528-AS1, ZNF600, ZNF888, ENSG00000269646, ZNF321P, ZNF816, ZNF816-ZNF321P, ZNF347, ZNF845,
ZNF765, CACNG7, CNOT3, LILRP2, TNNT1, PTPRH, IL11, SHISA7, ZNF583, ZNF264, ZNF419, ENSG00000268107, ZNF549, ZNF416, ZNF530, ZSCAN1, RNF225, UBE2M, LINC01875, ENSG00000223751, LINC01115, SNTG2, SNTG2-AS1, DCDC2C, AC010907.1,
RSAD2, GRASLND, AC007463.1, ENSG00000242136, ENSG00000243491, ENSG00000289033, AC104794.4, CYS1, LINC01954, RPL6P4, AC009486.1, NBAS, AC023137.1, GDF7, APOB, FKBP1B, ITSN2, POMC, HADHA, HADHB, AC074011.1, CRIM1-DT, RMDN2, CYP1B1, GALM,
DHX57, MORN2, CDKL4, LINC01819, LOC107985876, ENSG00000228481, ENSG00000239332, STON1-GTF2A1L, STON1, LHCGR, ENSG00000279956, NRXN1-DT, CFAP36, ENSG00000233723, ENSG00000228590, ENSG00000172974, AC023115.1, ENSG00000235968, PPP3R1-AS1, PAIP2B, DYSF, EMX1, TPRKB, MOB1A, SEMA4F,
LOC102724482, LINC01291, TACR1, AC068616.3, RETSAT, ELMOD3, GGCX, VAMP8, RNF181, ENSG00000288858, ENSG00000287628, REEP1, ANKRD36BP2, CYP4F32P, FAM95A, TEKT4, ENSG00000288960, ENSG00000287362, FAHD2A, LINC03052, ENSG00000291126, AC012307.1, NEURL3, AC092675.2, UNC50,
COA5, CRACDL, NPAS2, ENSG00000230690, ROSSALIND, FBLN7, RGPD8, ENSG00000225398, PGM5P4-AS1, ENSG00000287165, LINC01191, TMEM37, PTPN4, RALB, TFCP2L1, CNTNAP5, CNTNAP5-DT, AC010976.1, PLAC9P1, POTEF, ENSG00000223349, ENSG00000290700, ENSG00000276460, ENSG00000230992, TMEM163,
ENSG00000287463, ENSG00000289974, THSD7B, HNMT, AC114763.2, ENSG00000231079, LOC105373682, STAM2, AC079790.2, KCNJ3, AC061961.1, ACVR1C, UPP2, ENSG00000213189, TBR1, AC009487.1, AC009487.3, IFIH1, PPIG, MYO3B-AS1, ENSG00000213981, SP5, LINC01124, GAD1, AC007405.2,
DYNC1I2, ENSG00000213148, LINC01960, LINC01305, CIRSR, SCRN3, CHRNA1, ENSG00000213069, PLEKHA3, AC068196.1, ENSG00000234663, FRZB, ZSWIM2, CAVIN2, SEPHS1P6, CFLAR-AS1, FZD7, CMKLR2, FAM237A, CREB1, ENSG00000223725, LINC00607, LINC01280, RUFY4, GPBAR1,
WNT10A, MIR3131, TUBA4A, TUBA4B, ENSG00000232789, INHA, AC009955.2, AC019211.1, AC079834.2, PAX3, CCDC140, KCNE4, AC062015.1, COL4A4, COL4A3, ENSG00000183514, DNER, SP140L, SP100, GPR55, AC012507.3, C2orf72, B3GNT7, NGEF, ARL4C,
RNU1-31P, DRC11, IFT54, LINC01107, MIR4269, AC093802.2, OR5S1P, OTOS, CROCC2, ENSG00000225521, BOK, LOC105373974, GAL3ST2, LOC124905349, PDCD1, AC093642.7, NRSN2, RSPO4, TMEM74B, ENSG00000274269, RAD21L1, SNPH, SIRPB2, LOC100289473, SNRPB,
RN7SL555P, UBOX5, FASTKD5, ADAM33, TMEM230, CHGB, AL050403.2, RNU6-1159P, ENSG00000287410, ENSG00000237259, KIZ, LINC01726, ENSG00000279164, ENSG00000175170, FAM182A, AL078587.1, AL078587.2, ENSG00000227195, ENSG00000282870, ENSG00000283123, DUX4L35, DUX4L37, ABALON, XKR7, COMMD7,
ENSG00000285382, ACTL10, ITCH, ENSG00000289720, DYNLRB1, TP53INP2, PROCR, AL356652.1, ENSG00000279253, MYL9, ADIG, ENSG00000289012, ARHGAP40, SLC32A1, MIR6871, EMILIN3, TOX2, SERINC3, PKIG, KCNS1, WFDC12, ENSG00000233352, MIR6812, RNU6ATAC38P, ACOT8,
ZSWIM3, SLC12A5, ENSG00000215452, SLC13A3, EYA2, MIR3616, LOC100131496, ENSG00000289895, AL354813.1, ENSG00000287335, LINC00494, STAU1, SNORD12B, ENSG00000283529, ENSG00000290421, LINC01429, CYP24A1, LOC105372686, SPO11, ENSG00000218018, CTCFL, ENSG00000215440, AL132655.2, MIR296, AL035250.2,
AL160410.1, ENSG00000228340, MIR3195, LOC105376995, ENSG00000174403, ENSG00000277496, ENSG00000223669, ENSG00000225978, HAR1B, ENSG00000274915, AL096828.2, AL096828.3, AL353658.2, SRMS, IQSEC3P3, LOC102724594, LOC102724652, ENSG00000279579, LINC01667, ENSG00000290523, RBM11, TMPRSS15, MIR155HG, ENSG00000178457, HUNK,
SYNJ1, PAXBP1-AS1, OLIG2, SIM2, DSCR9, ERG, MX1, RNA5SP492, CBS, U2AF1, ENSG00000286549, LRRC3, LRRC3-DT, KRTAP10-3, KRTAP10-4, KRTAP12-3, ITGB2-AS1, LINC00165, PICSAR, COL18A1, ENSG00000273796, ENSG00000205424, AP001476.2, FTCD, FRG1FP,
POTEH, ENSG00000225293, AP000547.3, TPTEP1, ENSG00000273244, ENSG00000236540, LINC00896, CCDC74BP1, LINC01637, ENSG00000285314, SLC7A4, ENSG00000291240, HIC2, CCDC116, ENSG00000224465, IGLV2-28, AC244250.1, IGLV3-21, ENSG00000253234, ENSG00000227755, AP000345.3, ENSG00000234353, ENSG00000290958, AP000350.6, LRRC75B,
ENSG00000237601, LOC105372969, IGLL3P, ENSG00000285690, SEZ6L, LOC105372971, LINC02554, AL049536.1, RNU6-1219P, AL031186.1, CABP7, CABP7-DT, AC004882.3, MTMR3, OSM, SF3A1, CCDC157, SEC14L6, DUSP18, CPSF1P1, TIMP3, ENSG00000288777, Z80897.1, CDC42EP1, AL031587.4,
PICK1, BAIAP2L2, KCNJ4, NPTXR, APOBEC3D, AL031590.1, RPL3, SNORD43, ENSG00000272834, MCHR1, EP300, SERHL, SCUBE1-AS2, Z82214.1, LINC01639, EFCAB6, EFCAB6-DT, PARVG, LOC124905134, MIR3619, PKDREJ, CELSR1, ENSG00000288754, GRAMD4, Z97192.4,
BX539320.1, MIR6821, TTLL8, CR559946.1, CIMAP1B, SYCE3, RABL2B, BHLHE40-AS1, GRM7, LMCD1, SSUH2, TTLL3, IL17RC, ENSG00000288550, EMC3, ENSG00000180385, ENSG00000291224, FANCD2, ENSG00000291078, LINC00852, SLC6A11, LOC102723663, RAF1, ENSG00000228242, RBSN,
ENSG00000289750, EAF1, METTL6, ENSG00000249786, RPL15, NEK10, AC099535.2, EOMES, GADL1, SUSD5, ARPP21, DCLK3, TRANK1, LRRFIP2, ENSG00000290046, AC092058.1, LOC105377043, ALS2CL, TMIE, MIR1226, COL7A1, SLC26A6, UBA7, TRAIP, HYAL1,
TMEM115, ABHD14A-ACY1, ABHD14A, SYNPR, PRICKLE2, ADAMTS9-AS2, MIR1284, LOC105377155, ENSG00000270562, ENSG00000241622, LINC00960, LINC02050, CHMP2B, MIR4795, ARL13B, CLDND1, CLDND1-AS1, ENSG00000239445, LINC00973, COL8A1, TMEM45A, PCNP, ENSG00000243635, CBLB, ENSG00000288848,
CCDC80, SPICE1, ENSG00000285943, AC093010.2, LSAMP, ENSG00000289134, GSK3B, ADCY5, ENSG00000244286, ALDH1L1-AS1, C3orf22, NUP210P1, PRR23E, LINC02016, ENSG00000288769, LINC01471, ABTB1, RNA5SP139, RNU2-37P, DNAJB8-AS1, ENSG00000289351, RPL32P3, H1-8, COL6A5, GSTO3P,
ENSG00000289118, BFSP2-AS1, ENSG00000214301, AMOTL2, NME9, RBP1, SPSB4, AC107021.1, AADACP1, KCNAB1, SLC66A1LP, SHOX2, ENSG00000244009, LINC01192, ZBBX, SEC62, FHL1P1, CLDN11, ENSG00000285218, ENSG00000289233, AC026316.2, GHSR, KCNMB3, LAMP3, ENSG00000288576,
LINC02043, GMNC, CCDC50, ENSG00000223812, FGF12, AC069421.3, ENSG00000232874, LINC02048, XXYLT1-AS1, PPP1R2, AC069213.1, AC124944.3, LINC00885, ENSG00000289219, ZDHHC1P1, ENSG00000248564, ZNF721, PIGG, SLC49A3, AC139887.3, ENSG00000273179, ZFYVE28, CFAP99, AL645924.1, PPP2R2C,
TADA2B, MIR4274, MIR95, AC105345.1, ENSG00000258507, LOC105369250, ENSG00000284648, ENSG00000250634, ENSG00000250243, LOC105374524, LGI2, ENSG00000286596, TBC1D1, ENSG00000289761, OCIAD1, SGCB, KDR, AC110611.1, ARL9, IGFBP7, IGFBP7-AS1, AC111197.1, LINC02232, YTHDC1, LOC107986208,
NPFFR2, ADAMTS3, CXCL5, CXCL3, CDKL2, ENSG00000233860, RNU6-1187P, ANXA3, LOC101928893, BMP3, PRKG2, TMEM150C, CDS1, WDFY3, WDFY3-AS2, ENSG00000284968, HERC6, PDLIM5, MIR3684, GSTCD, INTS12, DKK2, CASP6, NDST3, EXOSC9,
BBS7, BBS7-DT, TRPC3-AS1, LINC02615, LINC00499, INPP4B, GAB1, SMARCA5, FHDC1, ENSG00000287642, TLR2P1, SFRP2, GUCY1B1, GASK1B-AS1, FAM218A, TRIM61, CPE, ENSG00000286039, FBXO8, CEP44, GLRA3, ENSG00000251504, AC079766.1, HELT, LOC105377603,
ZFP42, PLEKHG4B, LRRC14B, ENSG00000250645, SLC9A3, ENSG00000250385, CEP72, ENSG00000249650, ENSG00000279908, SLC6A3, AC126768.3, ENSG00000249808, IRX1, ENSG00000250529, AC122710.1, ENSG00000279075, SEMA5A, SNHG18, LINC02213, NENFP3, CDH18, CDH12, PURPL, RNU6-1079P, LOC124900637,
ADAMTS12, RXFP3, EGFLAM, CCDC152, NIM1K, HMGCS1, CCL28, AC008808.1, LINC02106, PELO, ITGA1, FST, IL31RA, ANKRD55, SALL4P1, ENSG00000268942, TILRLS, CARTPT, ENSG00000251467, TMEM171, SV2C, F2RL1, ENSG00000289924, AC108482.2, THBS4,
ZFYVE16, ENSG00000289317, ACOT12, SSBP2, AC010595.1, COX7C, LINC01339, LYSMD3, ARRDC3, ENSG00000289274, ENSG00000251348, GGCTP1, GIN1, PPIP5K2, LINC01950, EPB41L4A, YTHDC2, SNCAIP, ENSG00000272139, PRDM6, PRDM6-AS1, GRAMD2B, SLC27A6, CHSY3, CSF2,
TCF7, AC008406.3, AC034206.1, CXCL14, ENSG00000164616, ENSG00000277524, KDM3B, CTNNA1, CTNNA1-AS1, PROB1, ECSCR, ENSG00000279686, ENSG00000254363, IK, NDUFA2, MIR3655, ZMAT2, PCDHA1, PCDHA2, AC005609.5, ENSG00000278901, PCDHB1, PCDHB3, PCDHB6, AC005753.1,
AC005753.3, PCDH1, HTR4, MIR378A, ENSG00000253852, GLRA1, GRIA1, AC026688.2, MIR3141, MRPL22, SOX30, C5orf52, ENSG00000279204, ENSG00000249738, TTC1, GABRG2, AC011369.1, LCP2, LINC01366, ENSG00000275038, LOC105377727, LINC01944, ENSG00000213386, LINC01485, AC025752.1,
DRD1, AC139493.2, ENSG00000280139, ENSG00000248996, N4BP3, AACSP1, GFPT2, SNORD96A, AL392183.1, ENSG00000230438, SERPINB9, ENSG00000229282, LINC02525, TUBB2B, ENSG00000288840, FARS2-AS1, FARS2-AS2, MIR5689HG, SMIM13, RNU6-1114P, GMPR, ENSG00000217314, ENSG00000288851, RIPOR2, H3C4,
H2AC7, ENSG00000282988, H3C6, H2BC9, BTN3A3, BTN2A1, ENSG00000290055, MIR3143, H2AC12, POM121L2, LINC01012, AL358933.1, ZSCAN16-AS1, ZKSCAN4, ZKSCAN3, SCAND3-AS1, ENSG00000287279, ENSG00000204709, HLA-L, ENSG00000288805, FLOT1, ENSG00000272273, HLA-C, ENSG00000288813, ENSG00000229836,
ENSG00000228432, HLA-B, AL671883.3, MICA, ENSG00000288587, LINC01149, MICB, MICB-DT, ENSG00000291302, C6orf47, DDAH2, ENSG00000235663, VWA7, NEU1, PRRT1, ENSG00000225914, PSMB8-AS1, PSMB8, TAPBP, ZBTB22, BAK1, ENSG00000288879, TCP11, SCUBE3, MAPK13,
DAAM2, OARD1, C6orf132, UBR2, PEX6, PPP2R5D, PPP2R5D-DT, MRPL2, KLC4, CRIP3, TJAP1, MYMX, MIR4647, C6orf141, CRISP2, RNU6-411P, RIMS1, LOC100422453, HTR1B, ENSG00000286875, SNORD50B, ENSG00000280277, RN7SKP110, ENSG00000287683, ENSG00000289081,
UFL1, GRIK2, ENSG00000218173, ENSG00000284999, ENSG00000219700, FIG4, AK9, METTL24, TUBE1, FAM229B, Z99289.2, RSPH4A, HEY2-AS1, RSPO3, PDE7B, LOC124901409, PERP, ARFGEF3, RAB32, SAMD5, UST, ZC3H12D, LATS1, LOC645967, LRP11-AS1,
ULBP1, SYNE1, OPRM1, AL355297.3, TMEM242, ENSG00000271040, ENSG00000218226, FNDC1-AS1, AGPAT4, AL450345.1, ENSG00000216624, AL627443.3, TCP10L3, KIF25, ENSG00000229921, FRMD1, DACT2, AL136129.1, ENSG00000223485, LINC02519, AL009176.1, AL603783.1, PDGFA-DT, AC104129.1, MIR4655,
ENSG00000271163, GRIFIN, LOC107986760, CARD11-AS1, AC073316.1, MIR4656, ENSG00000287541, ZNF890P, ENSG00000273084, LINC02983, RSPH10B, RAC1, ENSG00000271526, DGKB, AHR, LOC101927609, ENSG00000283321, SNORA63, AC006482.1, MIR1302-6, SP8, DNAH11, ENSG00000290106, LINC02981, HOXA7,
HOXA11, HOXA11-AS, TAX1BP1, TAX1BP1-AS1, PRR15, ENSG00000223813, AC005154.3, ENSG00000281039, CRHR2, AQP1, BMPER, EPDR1, ENSG00000231916, TRGV7, SUGCT-AS1, ENSG00000290065, ENSG00000229497, GCK, NACAD, C7orf57, ENSG00000279578, AC124014.1, LOC124901632, COBL, RNF138P2

Transcription factor: MYCN (MYCN proto-oncogene, bHLH transcription factor)
